Organism: Homo sapiens
Source: Rat Genome Database disease ontology annotations
Evidence codes: EXP inferred from experiment; IAGP association of genotype and phenotype

Genes annotated directly (1):
- IDH3B (isocitrate dehydrogenase (NAD(+)) 3 non-catalytic subunit beta): EXP from CTD; IAGP from ClinVar; IAGP from OMIM; 3 more

Disease: retinitis pigmentosa 46
A retinitis pigmentosa that has material basis in mutation in the IDH3B gene on chromosome 20p13.
Identifier: DOID:0110409
Synonyms: autosomal recessive retinitis pigmentosa, IDH3B-related; IDH3B-RELATED CONDITION; IDH3B-RELATED DISORDERS; RP46
Parent terms: is a retinitis pigmentosa
